Disease: dihydropyrimidine dehydrogenase deficiency
Species: Homo sapiens
Database: GenCC gene-disease validity submissions
Identifier: MONDO:0010130

Genes (1):
- DPYD (dihydropyrimidine dehydrogenase): definitive (autosomal recessive, G2P); strong (autosomal recessive, PanelApp Australia) PMID:29152729
